Organism: Nakaseomyces glabratus CBS 138
Source: Gene Ontology annotations
Aspect: molecular function
Evidence codes: IEA electronic annotation

Genes annotated directly (1):
- CAGL0J08250g: enables, IEA

GO term: Y-form DNA binding
Binding to a DNA segment shaped like a Y. This shape occurs when DNA contains a region of paired double-stranded DNA on one end and a region of unpaired DNA strands on the opposite end.
Identifier: GO:0000403
Synonyms: splayed Y-form DNA binding
Parent terms: is a DNA secondary structure binding
